ZNF641 (zinc finger protein 641)
Homo sapiens, ChEA3 tissue library, other lower GI

Content: genes co-expressed with the factor in samples of this tissue

Co-expressed genes (300):
IFT80, BIVM, PARP11, ZBED8, MTX3, WDR35, YIPF6, DPY19L2P1, CCDC117, EFCAB7, SMC6, ERGIC2, PRKD3, BCLAF1, THOC2, ZFYVE16, ZBTB26, ZNF84, MICU3, SFPQ, SNTB2, DDX6, GOPC, RP11-192M23.1, TMED8,
SEC63, DHX36, DCAF17, DCAF16, PHF6, SYNCRIP, CATSPERE, SLC68A2P, SUV39H2, ZNF25, FOXD4L5, TAS2R20, TTC14, ZKSCAN1, ZNF326, CCP110, SLC25A36, SLC30A6, FGFR1OP2, SRSF10, TIGD7, ZNF354C, ZDHHC17, ZNF117, RFX3,
TIA1, RP11-382D8.3, E2F6, POLI, RP11-474D14.2, DSCC1, BMI1, AACSP1, TAS2R14, NAA16, HAUS6, ATRX, INTS2, CLK4, ZNF709, KATNAL1, JMY, PCDHB12, RP3-468K18.6, CRYZP1, ACSBG2, FAM13B, ERVFRD-3, ORMDL1, PNISR,
STAM2, TMEM106B, ZFP1, PCMTD2, EPM2AIP1, PUS7, ZNF572, ZNF37BP, CCNJ, ZMYM5, GPR180, WDR5B, CTC-493P15.2, MYSM1, DDX17, RP11-686D22.3, RNF146, MRE11, QKI, ERI1, ZBTB6, RP11-797H7.1, FAM120C, SLFN12, FBXO11,
NHS, ATG4C, CEP85L, SPIN3, ZNF248, ZNF107, RUFY3, MAP4K5, TAF1A, POGLUT1, CARF, VN1R83P, RP11-724O16.1, U2SURP, CNEP1R1, RANBP6, AC079753.4, SOCS4, SEPTIN14, ZBTB33, SET, C18orf54, TUBE1, WDR75, EIF3EP1,
PATE2, CMTM6, EDNRA, NHLRC3, KLHL7, PDE6C, NFYB, FAM76B, CHIC1, PMS1, UBXN7, CALM2P2, IMPACT, CCDC14, DPY19L2, ICE2, ZNF300, GTF2IP9, SMARCAD1, PAN3, PHTF1, RUFY2, ENPP5, TRIM33, OXR1,
CBR4, RP4-800G7.3, JADE3, TRUB1, RBBP4, POLE2, HP1BP3, DCUN1D4, ZNF770, GYPE, CTAGE7P, PURB, G2E3, FKTN, SNAPC3, HSDL1, MSL2, CDH12P2, SAMD3, DMTF1, ALG6, SCAF11, ELOCP19, RBM26, SSR1,
ZRANB2, BBS10, RAB6C-AS1, RANP4, ZNF781, TAF5, ZNF230, SIRT1, AC008746.5, FCF1P2, OTUD6B, FANCL, TRMT13, CTD-2623N2.3, TMED10, TRIM60P18, ICA1L, N4BP2L2, MANEA, ZNF260, DPY19L3, CDC27, PCDH19, THOC1, PPWD1,
POT1, TMX3, KLHL9, PCNX4, PRPF40A, SLC39A10, XPO1, MAK16, LZTFL1, IKZF5, AC007000.10, RP11-526D8.11, IPO7, SLC36A4, ZNF443, B3GALNT1, GOLGA8J, EXOC5, APPL1, FMR1, AC069257.6, TRPC1, AKAP11, AC069282.6, ORC2,
CBFB, RFTN2, RB1, ZFP69B, ETAA1, ZNF680, RP3-382I10.7, TAS2R6P, PPP4R1L, CMTR2, TRAPPC6B, ZNF420, NOXRED1, VN1R81P, PCDHB4, CTDSPL2, RP11-110I1.5, ZNF181, RRM2B, NKTR, RP13-210D15.8, TCERG1, EIF4E, PIGW, GTF2H2C_2,
SPATA6, GPR137C, PSIP1, ZNF112, S100PBP, ZNF449, HNRNPA3P9, LONRF1, VIRMA, GTF2A1, PTAR1, CGGBP1, AC136352.3, TYW5, RWDD4, SPIN1, NAALAD2, MBTD1, RP5-966M1.7, PABPC4L, DENR, SNRNP48, CCNYL2, CNOT6, RBAK,
RP11-210N13.1, ZNF214, ELMOD2, DHX40, SLC39A6, RBMS1, RIMOC1, GNPDA2, PPM1L, RBM45, TRIM23, GTF2E1, AVPR1A, SYCP2, ATXN1, GOLT1B, FZD3, TMED10P2, OSTCP1, MRPL42, CYYR1, OSBPL8, CARNMT1, RP11-1365D11.1, TRAPPC13
